4-hydroxy-3-all-trans-polyprenylbenzoate oxygenase activity
Arabidopsis thaliana, Gene Ontology annotations

Catalysis of the reaction: 4-hydroxy-3-all-trans-polyprenylbenzoate + 2 H+ + O2 + 2 reduced [2Fe-2S]-[ferredoxin] = 3,4-dihydroxy-5-all-trans-polyprenylbenzoate + H2O + 2 oxidized [2Fe-2S]-[ferredoxin].

Identifier: GO:0106364
Parent terms: is a oxidoreductase activity, acting on paired donors, with incorporation or reduction of molecular oxygen, reduced iron-sulfur protein as one donor, and incorporation of one atom of oxygen
Aspect: molecular function
Evidence codes: IEA electronic annotation

Genes annotated directly (1):
- AT3G24200 (FAD/NAD(P)-binding oxidoreductase family protein): enables, IEA
